Organism: Mus musculus
Source: singleCellBase
Tissue: Liver

Markers, PMID 30447042 (2):
Cd4, Cd247

Markers, PMID 33391261 (1):
- Cd4 (CD4 antigen)

Cell type: CD4 T cells, Liver
Papers: Immunomodulatory activity of lenvatinib contributes to antitumor activity in the Hepa1-6 hepatocellular carcinoma model | The T Cell Receptor Immune Repertoire Protects the Liver From Reconsitution
